# OVCAR8

Organism: Homo sapiens
Source: Enrichr library NCI-60 Cancer Cell Lines
Set type: genes highly expressed in a cancer cell line relative to other lines
Resource: http://biogps.org/downloads/

Genes (242):
SEPTIN8, ABCB8, ABRAXAS2, ACTN1, ADAM11, ADISSP, AHDC1, AMOTL2, ANKRD17, ASXL1, ATAD2, ATP2C1, BAG4, BAK1, BRF2, BTN2A1, BTRC, BUB1, C12orf43, CAMK2G, CAND2, CAPZA1, CATSPERZ, CC2D1A, CCDC93,
CCN1, CCNF, CDIP1, CDKAL1, CENPB, CENPT, CEP135, CEP162, CEP164, CKS2, CLEC16A, CLTB, CLUH, COA7, COQ7, CORO1C, CPSF1, CRK, CSPP1, CSTF2T, CTSZ, CWF19L1, CYB5R4, DCAF15, DDX51,
DENND2A, DHX38, DLAT, DLGAP4, DNAAF5, DNAJC9, DRC11, DUSP7, E2F4, EED, EEF1D, EFNB1, EIF5B, EXOC7, EXOSC4, EZR, FAM90A1, FBXL6, FGFR1, FHL2, FLNC, FOSL1, FOXD1, GABRG3, GFER,
GJC1, GKN1, GLYR1, GNAI3, GNAL, GPATCH1, GPR137, GRSF1, GTF2F1, GTF2H4, HGH1, HMGA1, HSD17B1, HSF1, HSPA4L, HSPB2, HYDIN, IFT122, IKBKB, IL36R, IL7R, ILRUN, INPP5K, IPO5, IQSEC3,
IRAK3, JPH2, JUN, KANSL3, KATNB1, KHSRP, KIFC1, KLF2, KLF6, KPNA3, KRT7, LARP1, LARP4B, LSM1, LSM12, MAEA, MAGOH2P, MAN1A2, MAP2K7, MAP3K6, MAPK1IP1L, MARK2, MBIP, MCM4, MED17,
MED22, METTL16, MEX3D, MKRN2, MORC2, MRM3, MTMR2, NCAPH, NCLN, NEFH, NEK1, NFKB2, NKX2-1, NMT1, NRF1, NSD1, NUFIP1, NUP62, OR7E19P, ORC3, OTUB1, OXSR1, PAK1IP1, PANX1, PBX2,
PCYT1A, PDCL, PDLIM7, PGGT1B, PHF1, PI4K2A, PICALM, PIGQ, PIN1, PITX1, PKN2, PLCB4, PLK4, POLR3B, PPIF, PRKACA, PRRC2A, PRSS21, PTGER1, PTS, PWP1, QTRT1, RAB35, RAB3B, RANBP3,
RBM19, REC8, RELA, RIMS2, RIPOR1, RPL26L1, RRP12, RTCA, RTEL1, SAC3D1, SEC24C, SEMA7A, SFSWAP, SIPA1L3, SLC16A1, SLC19A1, SLC35A3, SLC39A7, SLC52A2, SLC7A6, SMAD6, SMURF2, SNX15, SOX30, SPHK1,
SSR3, ST3GAL2, STAG3, SURF2, SYNCRIP, TAF6L, TAOK2, TAX1BP3, TBC1D31, TCP11, TEDC2, TELO2, TGM1, TH, THAP1, TMEM185B, TOX4, TRIM58, TRIO, TSPYL5, TSSC4, TTK, TUBB6, UBE2J1, UBE2V2,
UBXN8, URI1, VARS1, VAV2, WARS2, WDR77, WWC1, XAB2, YIPF4, YTHDC2, ZC3H3, ZDHHC18, ZFP37, ZFP64, ZNF335, ZNF783, ZNHIT6
